Relations of Homo sapiens SCO1 in MSigDB transcription factor motif sets, through Pathway Commons

SCO1 has its expression controlled by ELK1; FOXA1.